Disease: alcohol use disorder
Species: Rattus norvegicus
Database: Alliance of Genome Resources disease annotations
Description: A substance abuse that involves the recurring use of alcoholic beverages despite negative consequences.
Identifier: DOID:1574
Synonyms: alcohol abuse; chronic alcoholic intoxication; ethanol abuse
Parent terms: is a substance abuse; is a Alcohol-Related Disorders
Evidence codes: IAGP association of genotype and phenotype; IDA direct assay; IEA electronic annotation; IEP expression pattern; IMP mutant phenotype

Associated genes (349):
- Mc4r: implicated, IMP PMID:31840601
- Srrm2: implicated via orthology, IEA based on Srrm234 (Dme)
- Rsu1 (Ras suppressor protein 1): implicated via orthology, IEA based on ics (Dme)
- Gsto2: implicated via orthology, IEA based on GstO1 (Dme)
- Npy: implicated, IAGP PMID:15749341 | implicated via orthology, IEA based on NPY (Hsa)
- Tlr3 (toll-like receptor 3): marker via orthology, IEA based on TLR3 (Hsa)
- Ctsm: implicated via orthology, IEA based on CtsL1 (Dme)
- Ctsj: implicated via orthology, IEA based on CtsL1 (Dme)
- Hmgb1l5: marker via orthology, IEA based on HMGB1 (Hsa)
- Shmt2: implicated via orthology, IEA based on Shmt (Dme)
- Grin2a: marker, IEP PMID:16396741
- Notch1: implicated via orthology, IEA based on N (Dme)
- Wdpcp: implicated via orthology, IEA based on frtz (Dme)
- Kcnn2: marker, IEP PMID:30481568
- Oprm1: implicated via orthology, IEA based on OPRM1 (Hsa)
- Lrp1: marker, IEP PMID:36187787
- Npy2r: implicated, IMP PMID:12377370; IMP PMID:21145691 | marker, IEP PMID:32057593
- Akt3: implicated via orthology, IEA based on Akt (Dme)
- St3gal2: marker, IEP PMID:9113274
- Ankk1: implicated via orthology, IEA based on ANKK1 (Hsa)
- Kcnj6: implicated via orthology, IEA based on KCNJ6 (Hsa)
- Ep300: implicated via orthology, IEA based on nej (Dme) | marker, IEP PMID:29991681
- Actl6a (actin-like 6A): implicated via orthology, IEA based on swsn-6 (Cel)
- Ddx17: implicated via orthology, IEA based on Rm62 (Dme)
- Hnf4a (hepatocyte nuclear factor 4, alpha): implicated via orthology, IEA based on nhr-49 (Cel)
- Rhbdl1: implicated via orthology, IEA based on rho (Dme)
- Htr7: implicated via orthology, IEA based on HTR7 (Hsa)
- Homer2: implicated via orthology, IEA based on homer (Dme)
- Pik3cb: implicated via orthology, IEA based on Pi3K92E (Dme)
- Ctsql1: implicated via orthology, IEA based on CtsL1 (Dme)
- Homer1: implicated via orthology, IEA based on homer (Dme)
- Actl6b: implicated via orthology, IEA based on swsn-6 (Cel)
- Shmt1: implicated via orthology, IEA based on Shmt (Dme)
- Kdm4b: implicated via orthology, IEA based on Kdm4B (Dme)
- Hcrt: implicated, IMP PMID:25241055
- Ngf: marker, IEP PMID:15307153 | marker via orthology, IEA based on NGF (Hsa)
- Sirt1: implicated via orthology, IEA based on Sirt1 (Dme), sir-2.1 (Cel)
- Eps8: implicated via orthology, IEA based on aru (Dme)
- Adcy1: implicated via orthology, IEA based on Adcy1 (Dme)
- Dpf2: implicated via orthology, IEA based on dpff-1 (Cel)
- Faah: marker, IEP PMID:32057593 | implicated, IMP PMID:29071769
- Casp9: marker, IEP PMID:30926569
- Tlr6 (toll-like receptor 6): marker via orthology, IEA based on TLR6 (Hsa)
- Casp8: marker, IEP PMID:30926569
- Tlr9 (toll-like receptor 9): marker via orthology, IEA based on TLR9 (Hsa)
- Ryr1: implicated via orthology, IEA based on RyR (Dme)
- Cts7l2: implicated via orthology, IEA based on CtsL1 (Dme)
- Htr3b: implicated via orthology, IEA based on HTR3B (Hsa)
- Ctbp2: implicated via orthology, IEA based on ctbp-1 (Cel)
- Map3k6: implicated via orthology, IEA based on nsy-1 (Cel)
- Il10: marker, IEP PMID:22269225
- Cts8l1: implicated via orthology, IEA based on CtsL1 (Dme)
- Psph: implicated via orthology, IEA based on aay (Dme)
- Srebf2: implicated via orthology, IEA based on sbp-1 (Cel) | marker, IEP PMID:30618609
- Aldh2: implicated via orthology, IEA based on ALDH2 (Hsa)
- Cfl2: implicated via orthology, IEA based on tsr (Dme)
- Pbrm1: implicated via orthology, IEA based on pbrm-1 (Cel)
- Erbb2: implicated via orthology, IEA based on Egfr (Dme)
- Ctsml1: implicated via orthology, IEA based on CtsL1 (Dme)
- Cyp27b1: marker via orthology, IEA based on CYP27B1 (Hsa)
- Vip: implicated via orthology, IEA based on VIP (Hsa)
- Prkch: implicated via orthology, IEA based on Pkc98E (Dme)
- Prkcg: implicated via orthology, IEA based on Pkc53E (Dme), inaC (Dme)
- Fads1: implicated via orthology, IEA based on fat-3 (Cel), fat-4 (Cel)
- Mmp9: marker, IEP PMID:24966898
- Fads2: implicated via orthology, IEA based on fat-3 (Cel), fat-4 (Cel)
- Igf2: marker via orthology, IEA based on IGF2 (Hsa)
- Oprk1: marker, IEP PMID:28511993 | implicated via orthology, IEA based on OPRK1 (Hsa)
- Mapk3: marker, IEP PMID:31262967
- Chrna5: implicated via orthology, IEA based on unc-63 (Cel)
- Chrna2: implicated via orthology, IEA based on unc-63 (Cel)
- Drd4: implicated via orthology, IEA based on DRD4 (Hsa)
- Cdc5l: implicated via orthology, IEA based on Cdc5 (Dme)
- Oprd1: implicated via orthology, IEA based on OPRD1 (Hsa) | marker, IEP PMID:28511993 | implicated, IMP PMID:7501658
- Arid1a: implicated via orthology, IEA based on let-526 (Cel)
- Nr3c2: implicated, IMP PMID:30171933; IMP PMID:29437012; IMP PMID:33007359
- Camk4 (calcium/calmodulin-dependent protein kinase IV): marker, IEP PMID:11181917
- Jmjd1c: implicated via orthology, IEA based on Kdm3 (Dme)
- Hdac2: implicated, IMP PMID:23485013
- Per3: marker, IEP PMID:15009656
- Map4k5: implicated via orthology, IEA based on hppy (Dme)
- Smarcd2: implicated via orthology, IEA based on ham-3 (Cel), swsn-2.2 (Cel)
- Unc13b: implicated via orthology, IEA based on unc-13 (Dme)
- Rbpjl2: implicated via orthology, IEA based on Su(H) (Dme)
- Stxbp1: implicated via orthology, IEA based on unc-18 (Cel)
- Chrna1 (cholinergic receptor nicotinic alpha 1 subunit): implicated via orthology, IEA based on unc-63 (Cel)
- Cts7l1: implicated via orthology, IEA based on CtsL1 (Dme)
- Ctsl (cathepsin L): implicated via orthology, IEA based on CtsL1 (Dme)
- Hmgb1: marker, IEP PMID:23867237; IEP PMID:32664441 | marker via orthology, IEA based on HMGB1 (Hsa)
- Uty: implicated via orthology, IEA based on Utx (Dme)
- Adra1a: implicated via orthology, IEA based on dop-4 (Cel)
- Erbb4: implicated via orthology, IEA based on Egfr (Dme)
- Prkca: implicated via orthology, IEA based on Pkc53E (Dme), inaC (Dme)
- Chrm5: marker, IEP PMID:33942300
- Clock: implicated via orthology, IEA based on CLOCK (Hsa)
- Kdm5a: implicated via orthology, IEA based on Kdm5 (Dme)
- Fos: marker, IEP PMID:14741756 | implicated, IDA PMID:29210146
- Slc32a1: implicated via orthology, IEA based on unc-47 (Cel)
- Hmgb1l2: marker via orthology, IEA based on HMGB1 (Hsa)
- Acads: implicated via orthology, IEA based on ACADS (Hsa)
- Tph1: implicated via orthology, IEA based on TPH1 (Hsa), tph-1 (Cel)
- Htr1a: implicated, IMP PMID:9631953
- Kcnma1: implicated via orthology, IEA based on slo (Dme), slo-1 (Cel)
- Kdm3b: implicated via orthology, IEA based on Kdm3 (Dme)
- Cts8: implicated via orthology, IEA based on CtsL1 (Dme)
- Cast: marker, IEP PMID:28800153
- Ssh3: implicated via orthology, IEA based on ssh (Dme)
- Penk: implicated, IMP PMID:25241055 | marker, IEP PMID:22703995; IEP PMID:17250616
- Ryr2: implicated via orthology, IEA based on RyR (Dme)
- Homer3 (homer scaffold protein 3): implicated via orthology, IEA based on homer (Dme)
- Tgfb1: marker, IEP PMID:28320086
- Smarcd3: implicated via orthology, IEA based on ham-3 (Cel), swsn-2.2 (Cel)
- Kdm6a: implicated via orthology, IEA based on Utx (Dme)
- Kdm4a: implicated via orthology, IEA based on Kdm4B (Dme)
- Mapk9 (mitogen-activated protein kinase 9): implicated via orthology, IEA based on jnk-1 (Cel)
- Grk4 (G protein-coupled receptor kinase 4): implicated via orthology, IEA based on Gprk2 (Dme)
- Hmgb1-ps34 (high mobility group box 1, pseudogene 34): marker via orthology, IEA based on HMGB1 (Hsa)
- Chrnd: implicated via orthology, IEA based on unc-63 (Cel)
- Rpl18a: marker, IEP PMID:11244494
- Prkce: implicated via orthology, IEA based on Pkc98E (Dme)
- Riox1: implicated via orthology, IEA based on NO66 (Dme)
- Npy4r: implicated via orthology, IEA based on NPFR (Dme)
- Avp: marker, IEP PMID:21575018; IEP PMID:11709626
- Tlr4: marker via orthology, IEA based on TLR4 (Hsa) | marker, IEP PMID:21276439; IEP PMID:23867237; IEP PMID:30756376
- Unc13a: implicated via orthology, IEA based on unc-13 (Dme)
- Atp1a4: implicated via orthology, IEA based on eat-6 (Cel)
- Htr1b: implicated via orthology, IEA based on HTR1B (Hsa)
- Tlr5: marker via orthology, IEA based on TLR5 (Hsa)
- Npy1r: implicated via orthology, IEA based on NPFR (Dme) | marker, IEP PMID:32057593
- St6galnac2: marker, IEP PMID:9113274
- Map3k15: implicated via orthology, IEA based on nsy-1 (Cel)
- Eps8l2: implicated via orthology, IEA based on aru (Dme)
- Mir206: marker, IEP PMID:32135570
- Ciz1: implicated via orthology, IEA based on Pep (Dme)
- Rest: marker via orthology, IEA based on REST (Hsa)
- Dpf3 (double PHD fingers 3): implicated via orthology, IEA based on dpff-1 (Cel)
- Rhbdl2: implicated via orthology, IEA based on rho (Dme)
- Auts2: implicated via orthology, IEA based on tay (Dme)
- Mir195: marker, IEP PMID:32135570
- Gad1 (glutamate decarboxylase 1): implicated via orthology, IEA based on unc-25 (Cel)
- Cnr1: marker, IEP PMID:27894930
- Casp3: marker, IEP PMID:30926569
- Bdnf: marker, IEP PMID:32135570; IEP PMID:30277635; IEP PMID:15307153; 1 more | marker via orthology, IEA based on BDNF (Hsa)
- Gfi1b: implicated via orthology, IEA based on pag-3 (Cel)
- Dagla: marker, IEP PMID:32057593
- Tph2: implicated via orthology, IEA based on TPH2 (Hsa), tph-1 (Cel) | marker, IEP PMID:27647531 | marker via orthology, IEA based on TPH2 (Hsa)
- Xrcc5 (X-ray repair cross complementing 5): implicated via orthology, IEA based on Ku80 (Dme)
- St6gal1: marker via orthology, IEA based on ST6GAL1 (Hsa)
- Smarcd1: implicated via orthology, IEA based on ham-3 (Cel), swsn-2.2 (Cel)
- Akt1: implicated via orthology, IEA based on Akt (Dme)
- Ctbp1: implicated via orthology, IEA based on ctbp-1 (Cel)
- Arid1b: implicated via orthology, IEA based on let-526 (Cel)
- Rab3d: implicated via orthology, IEA based on rab-3 (Cel)
- Sctr: implicated via orthology, IEA based on seb-3 (Cel)
- Rac2 (Rac family small GTPase 2): implicated via orthology, IEA based on Rac1 (Dme)
- Gal: implicated, IMP PMID:25241055; IMP PMID:29210146 | marker, IEP PMID:12818715; IEP PMID:17250616
- Rac1: implicated via orthology, IEA based on Rac1 (Dme)
- Fads3: implicated via orthology, IEA based on fat-3 (Cel), fat-4 (Cel)
- Drd1: implicated via orthology, IEA based on Dop1R1 (Dme)
- Tlr8: marker via orthology, IEA based on TLR8 (Hsa)
- Pdyn: marker, IEP PMID:1589146; IEP PMID:17250616 | implicated via orthology, IEA based on PDYN (Hsa)
- Pcsk2: implicated via orthology, IEA based on egl-3 (Cel)
- Unc13c: implicated via orthology, IEA based on unc-13 (Dme)
- Stxbp2 (syntaxin binding protein 2): implicated via orthology, IEA based on unc-18 (Cel)
- Tlr2: marker via orthology, IEA based on TLR2 (Hsa) | marker, IEP PMID:30756376; IEP PMID:36281822
- Rab3b: implicated via orthology, IEA based on rab-3 (Cel)
- Rhbdl3: implicated via orthology, IEA based on rho (Dme)
- Arid2: implicated via orthology, IEA based on swsn-7 (Cel)
- Fosb: marker, IEP PMID:22792289
- Daglb: marker, IEP PMID:32057593
- Oxtr: implicated via orthology, IEA based on OXTR (Hsa)
- Grk1: implicated via orthology, IEA based on Gprk2 (Dme)
- Spi1: implicated, IDA PMID:21447000 | marker, IEP PMID:16272341
- Unc79: implicated via orthology, IEA based on unc-79 (Cel)
- Atp1a1: implicated via orthology, IEA based on eat-6 (Cel)
- Mmp2 (matrix metallopeptidase 2): marker, IEP PMID:24966898
- Rab3c: implicated via orthology, IEA based on rab-3 (Cel)
- Pdpk1: implicated via orthology, IEA based on Pdk1 (Dme)
- Alyref: implicated via orthology, IEA based on Ref1 (Dme)
- Clic5: implicated via orthology, IEA based on exc-4 (Cel), exl-1 (Cel)
- Vwf: marker, IEP PMID:22394347
- Rbfox1: implicated via orthology, IEA based on RBFOX1 (Hsa)
- Smarcc2: implicated via orthology, IEA based on swsn-1 (Cel)
- Crem: implicated via orthology, IEA based on CrebB (Dme)
- Grin2b: implicated via orthology, IEA based on GRIN2B (Hsa) | marker, IEP PMID:32664441
- Kdm6b: implicated via orthology, IEA based on Utx (Dme)
- Bace1: marker, IEP PMID:21345314
- Rbpj (recombination signal binding protein for immunoglobulin kappa J region): implicated via orthology, IEA based on Su(H) (Dme)
- Gpr21: implicated via orthology, IEA based on DopEcR (Dme)
- Erbb3: implicated via orthology, IEA based on Egfr (Dme)
- App: marker, IEP PMID:21345314; IEP PMID:36187787
- Ndufs2: implicated via orthology, IEA based on gas-1 (Cel)
- Pomc: marker, IEP PMID:18162070; IEP PMID:22724395; IEP PMID:15009656; 1 more
- Vipr1: implicated via orthology, IEA based on seb-3 (Cel)
- Akt2 (AKT serine/threonine kinase 2): implicated via orthology, IEA based on Akt (Dme)
- Clic4: implicated via orthology, IEA based on exc-4 (Cel), exl-1 (Cel)
- Comt: implicated via orthology, IEA based on COMT (Hsa)
- Cts7: implicated via orthology, IEA based on CtsL1 (Dme)
- Rab3a (RAB3A, member RAS oncogene family): implicated via orthology, IEA based on rab-3 (Cel)
- Npy5r: marker, IEP PMID:32057593
- Praf2: implicated via orthology, IEA based on Jwa (Dme)
- Notch3: implicated via orthology, IEA based on N (Dme)
- Gabra2: implicated via orthology, IEA based on GABRA2 (Hsa)
- Adh5: implicated, IMP PMID:8462548
- Pik3cd: implicated via orthology, IEA based on Pi3K92E (Dme)
- Drd2: implicated via orthology, IEA based on Dop2R (Dme)
- Kdm4d: implicated via orthology, IEA based on Kdm4B (Dme)
- Notch2: implicated via orthology, IEA based on N (Dme)
- Ager: marker via orthology, IEA based on AGER (Hsa) | marker, IEP PMID:23867237; IEP PMID:32664441; IEP PMID:33716687
- Atf1: implicated via orthology, IEA based on CrebB (Dme)
- Ntf3: marker via orthology, IEA based on NTF3 (Hsa) | marker, IEP PMID:30277635; IEP PMID:15307153
- Mapk1: marker, IEP PMID:31262967
- Ncam1: marker, IEP PMID:27894930; IEP PMID:30277635; IEP PMID:16207289
- Aif1: marker, IEP PMID:32057593
- Map4k3: implicated via orthology, IEA based on hppy (Dme)
- Mcm5: marker, IEP PMID:23095216
- Nrg1 (neuregulin 1): implicated via orthology, IEA based on NRG1 (Hsa)
- Crhbp: implicated via orthology, IEA based on CRHBP (Hsa)
- Ppp1r3b: implicated via orthology, IEA based on Gbs-70E (Dme)
- Slc6a4: implicated via orthology, IEA based on SLC6A4 (Hsa)
- Chrna6: implicated via orthology, IEA based on CHRNA6 (Hsa)
- Ntrk2: marker, IEP PMID:8840027; IEP PMID:33919862 | implicated, IDA PMID:32206827
- Dstn: implicated via orthology, IEA based on tsr (Dme)
- Gdnf: marker via orthology, IEA based on GDNF (Hsa) | implicated, IDA PMID:22238721; IDA PMID:31710958 | marker, IEP PMID:28559549
- Grk5: implicated via orthology, IEA based on Gprk2 (Dme)
- Clic6 (CLIC family member 6): implicated via orthology, IEA based on exl-1 (Cel)
- Ctsr: implicated via orthology, IEA based on CtsL1 (Dme)
- Psd2 (pleckstrin and Sec7 domain containing 2): implicated via orthology, IEA based on Efa6 (Dme)
- Madd: implicated via orthology, IEA based on aex-3 (Cel)
- Fmr1: marker, IEP PMID:34453331
- Kdm5d (lysine demethylase 5D): implicated via orthology, IEA based on Kdm5 (Dme)
- Cfl1: implicated via orthology, IEA based on tsr (Dme)
- Fdps: marker, IEP PMID:30618609
- Smarce1: implicated via orthology, IEA based on swsn-3 (Cel)
- Actg2: marker, IEP PMID:28320086
- Kdm3a (lysine demethylase 3A): implicated via orthology, IEA based on Kdm3 (Dme)
- Il1b: marker, IEP PMID:29685140; IEP PMID:31840601
- Ctsll3 (cathepsin L-like 3): implicated via orthology, IEA based on CtsL1 (Dme)
- Gfi1: implicated via orthology, IEA based on pag-3 (Cel)
- Atp1a3: implicated via orthology, IEA based on eat-6 (Cel)
- Pnoc: implicated, IMP PMID:11814626; IDA PMID:18367152
- Ctsrl1: implicated via orthology, IEA based on CtsL1 (Dme)
- Psd3: implicated via orthology, IEA based on Efa6 (Dme)
- Grk6: implicated via orthology, IEA based on Gprk2 (Dme)
- Egfr: implicated via orthology, IEA based on Egfr (Dme)
- Eps8l1: implicated via orthology, IEA based on aru (Dme)
- Map3k5: implicated via orthology, IEA based on nsy-1 (Cel)
- Dcx: marker, IEP PMID:30277635
- Gria1: marker, IEP PMID:12036520; IEP PMID:21041654; IEP PMID:34280506
- Map4k2: implicated via orthology, IEA based on hppy (Dme)
- Ssh2: implicated via orthology, IEA based on ssh (Dme)
- Clic1: implicated via orthology, IEA based on exc-4 (Cel), exl-1 (Cel)
- Dbh: implicated via orthology, IEA based on DBH (Hsa), Tbh (Dme)
- Gstp1: implicated via orthology, IEA based on GSTP1 (Hsa)
- Sox2: marker, IEP PMID:30277635
- Creb1: implicated, IDA PMID:22269225; IDA PMID:31262967 | marker, IEP PMID:29991681 | implicated via orthology, IEA based on CrebB (Dme)
- Atp1a2: implicated via orthology, IEA based on eat-6 (Cel)
- Prkaca: implicated via orthology, IEA based on Pka-C1 (Dme)
- Prkcb: implicated via orthology, IEA based on Pkc53E (Dme), inaC (Dme)
- Fads2b: implicated via orthology, IEA based on fat-3 (Cel), fat-4 (Cel)
- Grin1: implicated via orthology, IEA based on GRIN1 (Hsa)
- Cyp2e1: marker via orthology, IEA based on CYP2E1 (Hsa) | marker, IEP PMID:23819932
- Mgll: marker, IEP PMID:32057593
- Il6: marker via orthology, IEA based on IL6 (Hsa) | marker, IEP PMID:28320086; IEP PMID:29685140; IEP PMID:30926569; 2 more
- Acss2: implicated via orthology, IEA based on AcCoAS (Dme)
- Per1: marker, IEP PMID:15009656
- Smarcc1: implicated via orthology, IEA based on swsn-1 (Cel)
- Arf6: implicated via orthology, IEA based on Arf6 (Dme)
- Mapk8: implicated via orthology, IEA based on jnk-1 (Cel) | implicated, IDA PMID:31262967
- Gfap: marker, IEP PMID:32057593
- Jmjd7: implicated via orthology, IEA based on JMJD7 (Dme)
- Oprl1 (opioid related nociceptin receptor 1): implicated, IMP PMID:11814626
- Dpf1: implicated via orthology, IEA based on dpff-1 (Cel)
- Prlhr: implicated via orthology, IEA based on npr-1 (Cel)
- Ppp1r3c: implicated via orthology, IEA based on Gbs-70E (Dme)
- Mlxip: implicated via orthology, IEA based on Mondo (Dme)
- Srebf1: implicated via orthology, IEA based on sbp-1 (Cel)
- Cyp46a1 (cytochrome P450, family 46, subfamily a, polypeptide 1): marker, IEP PMID:30618609
- Abca1: marker, IEP PMID:30618609
- Hnf4g: implicated via orthology, IEA based on nhr-49 (Cel)
- Mir30a: marker, IEP PMID:32135570
- Kcnu1 (potassium calcium-activated channel subfamily U member 1): implicated via orthology, IEA based on slo (Dme), slo-1 (Cel)
- Slc1a2: marker, IEP PMID:32664441
- Fdft1: marker, IEP PMID:30618609
- Syp: marker, IEP PMID:27894930
- Timeless: implicated via orthology, IEA based on TIMELESS (Hsa)
- Ctsq: implicated via orthology, IEA based on CtsL1 (Dme)
- Mir191: marker, IEP PMID:32135570
- Kdm5b: implicated via orthology, IEA based on Kdm5 (Dme)
- Drd3: implicated via orthology, IEA based on Dop2R (Dme)
- Gad2: implicated via orthology, IEA based on unc-25 (Cel)
- Gsto1: implicated via orthology, IEA based on GstO1 (Dme)
- Maoa: implicated via orthology, IEA based on MAOA (Hsa)
- Htr2c: implicated, IDA PMID:24041931
- Map4k1: implicated via orthology, IEA based on hppy (Dme)
- Mlxipl: implicated via orthology, IEA based on Mondo (Dme)
- Prkacb: implicated via orthology, IEA based on Pka-C1 (Dme)
- Cat: marker, IEP PMID:21713042; IEP PMID:22596042; IEP PMID:25541261; 2 more
- Testin: implicated via orthology, IEA based on CtsL1 (Dme)
- Tlr7: marker via orthology, IEA based on TLR7 (Hsa)
- Mki67: marker, IEP PMID:30277635
- Ssh1: implicated via orthology, IEA based on ssh (Dme)
- Mb: marker via orthology, IEA based on MB (Hsa)
- Sod1: marker, IEP PMID:25541261
- Grm5: marker, IEP PMID:32664441 | implicated, IDA PMID:32767063 | implicated via orthology, IEA based on GRM5 (Hsa)
- Napepld: marker, IEP PMID:32057593
- Gabrb3: implicated via orthology, IEA based on GABRB3 (Hsa)
- Cartpt: implicated via orthology, IEA based on CARTPT (Hsa)
- Ddx5: implicated via orthology, IEA based on Rm62 (Dme)
- Htr2a: marker, IEP PMID:20501057; IEP PMID:9347073; IEP PMID:9347075 | implicated, IMP PMID:9631953
- Hr: implicated via orthology, IEA based on Kdm3 (Dme)
- Apc2: marker via orthology, IEA based on APC2 (Hsa)
- Tnf: marker, IEP PMID:32664441; IEP PMID:29685140; IEP PMID:30926569; 1 more
- Gpr52: implicated via orthology, IEA based on DopEcR (Dme)
- Cnr2: marker, IEP PMID:32057593
- Brd9: implicated via orthology, IEA based on swsn-9 (Cel)
- Oxt: marker via orthology, IEA based on OXT (Hsa)
- Gabbr2: implicated via orthology, IEA based on GABBR2 (Hsa)
- Arl6ip5: implicated via orthology, IEA based on Jwa (Dme)
- Nr3c1: implicated, IDA PMID:11961084; IMP PMID:31756338; IMP PMID:33920737 | marker, IEP PMID:21143252
- Mapk10: implicated via orthology, IEA based on jnk-1 (Cel)
- Sell (selectin L): marker via orthology, IEA based on SELL (Hsa)
- Chrnb3: implicated via orthology, IEA based on unc-63 (Cel)
- Hmgb1-ps33: marker via orthology, IEA based on HMGB1 (Hsa)
- Crhr1 (corticotropin releasing hormone receptor 1): implicated via orthology, IEA based on CRHR1 (Hsa), seb-3 (Cel)
- Hmgb1-ps8: marker via orthology, IEA based on HMGB1 (Hsa)
- Clic2: implicated via orthology, IEA based on exc-4 (Cel), exl-1 (Cel)
- Fgf2 (fibroblast growth factor 2): implicated, IMP PMID:28821667; IMP PMID:31375540
- Smarca4: implicated via orthology, IEA based on swsn-4 (Cel)
- Psd: implicated via orthology, IEA based on Efa6 (Dme)
- Gria2: marker, IEP PMID:12036520; IEP PMID:30481568
- Smarca2: implicated via orthology, IEA based on swsn-4 (Cel)
- Crh: marker, IEP PMID:20060104; IEP PMID:16396741
- Brd7: implicated via orthology, IEA based on swsn-9 (Cel)
- Phf10: implicated via orthology, IEA based on phf-10 (Cel)
- Rasa1: implicated via orthology, IEA based on vap (Dme)
- Per2: marker, IEP PMID:15009656
- Psd4: implicated via orthology, IEA based on Efa6 (Dme)
- Kdm4c (lysine demethylase 4C): implicated via orthology, IEA based on Kdm4B (Dme)
- Kdm5c: implicated via orthology, IEA based on Kdm5 (Dme)
- Chrna4: implicated via orthology, IEA based on unc-63 (Cel)
- Ncstn: marker, IEP PMID:21345314
- Ppara: marker, IEP PMID:32057593
- Clic3: implicated via orthology, IEA based on exl-1 (Cel)
- Drd5: implicated via orthology, IEA based on Dop1R1 (Dme)
- Calb1: marker, IEP PMID:30277635
- Crebbp: implicated via orthology, IEA based on nej (Dme) | marker, IEP PMID:29991681
- Ercc1: marker, IEP PMID:23095216
- Bbs1: implicated via orthology, IEA based on bbs-1 (Cel)
